microRNA set: NONMMUG011998
Species: Mus musculus
Database: miEAA, NPInter precursor

microRNAs (1):
mmu-mir-34a
